Organism: Mus musculus
Source: Mouse Genome Informatics, Mammalian Phenotype annotations of single-gene genotypes

Genes whose perturbation gives this phenotype (5):
- Ate1 (arginyltransferase 1): Ate1<tm1Avar>/Ate1<tm1Avar> PMID:12098698
- Fbln1 (fibulin 1): Fbln1<Gt(XST011)Byg>/Fbln1<Gt(XST011)Byg> PMID:18538758
- Fendrr (Foxf1 adjacent non-coding developmental regulatory RNA): Fendrr<tm1Bgh>/Fendrr<tm2Bgh> PMID:23369715
- Myl7 (myosin, light polypeptide 7, regulatory): Myl7<tm1(cre)Krc>/Myl7<tm1(cre)Krc> PMID:14573518
- Tgfbr3 (transforming growth factor, beta receptor III): Tgfbr3<tm1Stv>/Tgfbr3<tm1Stv> PMID:12773577

Further genes annotated to more specific terms (66):
- Ncoa6 (nuclear receptor coactivator 6)
- Casz1 (castor zinc finger 1)
- Egln1 (egl-9 family hypoxia-inducible factor 1)
- Vcam1 (vascular cell adhesion molecule 1)
- Med1 (mediator complex subunit 1)
- Jup (junction plakoglobin)
- Foxh1 (forkhead box H1)
- Pparg (peroxisome proliferator activated receptor gamma)
- Slc8a1 (solute carrier family 8 (sodium/calcium exchanger), member 1)
- Dll4 (delta like canonical Notch ligand 4)
- Itgav (integrin alpha V)
- Med24 (mediator complex subunit 24)
- Xirp2 (xin actin-binding repeat containing 2)
- Csnk2a1 (casein kinase 2, alpha 1 polypeptide)
- Rbpj (recombination signal binding protein for immunoglobulin kappa J region)
- Wnk1 (WNK lysine deficient protein kinase 1)
- Rbp4 (retinol binding protein 4, plasma)
- Srsf5 (serine and arginine-rich splicing factor 5)
- Tead1 (TEA domain family member 1)
- Atp2a2 (ATPase, Ca++ transporting, cardiac muscle, slow twitch 2)
- Lats2 (large tumor suppressor 2)
- Fadd (Fas associated via death domain)
- Nodal (nodal growth differentiation factor)
- Wasf2 (WASP family, member 2)
- Shc1 (src homology 2 domain-containing transforming protein C1)
- Mycn (Mycn proto-oncogene, bHLH transcription factor)
- Crebbp (CREB binding protein)
- Ankrd17 (ankyrin repeat domain 17)
- Nrg1 (neuregulin 1)
- Jarid2 (jumonji and AT-rich interaction domain containing 2)
- Mef2c (myocyte enhancer factor 2C)
- Rxra (retinoid X receptor alpha)
- Map3k3 (mitogen-activated protein kinase kinase kinase 3)
- Shroom3 (shroom family member 3)
- Gata4 (GATA binding protein 4)
- Gja1 (gap junction protein, alpha 1)
- Zfp36l1 (zinc finger protein 36, C3H type-like 1)
- Gys1 (glycogen synthase 1, muscle)
- Flrt2 (fibronectin leucine rich transmembrane protein 2)
- Smyd1 (SET and MYND domain containing 1)
- Bmp10 (bone morphogenetic protein 10)
- Mapk7 (mitogen-activated protein kinase 7)
- Fgfr2 (fibroblast growth factor receptor 2)
- Ep300 (E1A binding protein p300)
- Rbpms (RNA binding protein gene with multiple splicing)
- Pdlim3 (PDZ and LIM domain 3)
- Zfpm2 (zinc finger protein, multitype 2)
- Mapk11 (mitogen-activated protein kinase 11)
- Grk2 (G protein-coupled receptor kinase 2)
- Calr (calreticulin)
- Foxp1 (forkhead box P1)
- Men1 (multiple endocrine neoplasia 1)
- Mecom (MDS1 and EVI1 complex locus)
- Notch1 (notch 1)
- Tgfb2 (transforming growth factor, beta 2)
- Ubp1 (upstream binding protein 1)
- Vegfa (vascular endothelial growth factor A)
- Megf8 (multiple EGF-like-domains 8)
- Ttn (titin)
- Fgf16 (fibroblast growth factor 16)
- Ywhae (tyrosine 3-monooxygenase/tryptophan 5-monooxygenase activation protein, epsilon polypeptide)
- Mospd3 (motile sperm domain containing 3)
- Sptbn1 (spectrin beta, non-erythrocytic 1)
- Txnrd2 (thioredoxin reductase 2)
- Pkp2 (plakophilin 2)
- Nprl3 (nitrogen permease regulator-like 3)

Phenotype: ventricle myocardium hypoplasia
decrease in the number of normal cells in normal arrangement in the ventricle myocardium, typically resulting in decreased size
Identifier: MP:0010502
Synonyms: ventricular myocardium hypoplasia
Parent terms: is a ventricular hypoplasia; is a abnormal ventricle myocardium morphology; is a myocardium hypoplasia
Child terms with annotated genes: trabecula carnea hypoplasia (46); thin ventricle myocardium compact layer (20); ventricular myocardium compact layer hypoplasia (4)
